# MSANTD1 (Myb/SANT DNA binding domain containing 1)

Organism: Homo sapiens
Source: ChEA3 tissue library, liver
Content: genes co-expressed with the factor in samples of this tissue

Co-expressed genes (300):
HINFP, BLOC1S6, MORC4, DNAJB6, TMEM45A, ARID1B, KPNA5, REL, HNRNPH1, NIBAN3, CHORDC1, TRIM73, RPAP2, SMG1P3, AP000769.1, CHD2, FAM241A, SMG1P1, RP11-39E3.4, MIPOL1, NPAP1P6, TBC1D8B, STARD9, SMG1P5, HSPH1,
ATP5PDP4, SMG1, WDPCP, SLIRP-OT1, HTN1, RBPMS2P1, BCAS4, RP11-169L17.3, RP11-39E3.5, MACF1, ZNF431, DNAJA4, PYGM, AC013474.4, GSTO2, MDM4, SMAD2, ATP9B, SHISA9, AC010287.1, RBM28, LDHAL6CP, SFPQ, CEP135, MSI2,
GOT2P1, RP11-617J18.1, NOPCHAP1, KIR3DX1, HELB, ORC4, OPHN1, STAB2, ARIH1, SCN3B, LA16C-431H6.6, CNKSR3, PPP5D1P, NFKB1, KCNJ14, UBR4, CFLAR, AGO3, RP11-730A19.5, ASTN2, MARK2P6, KMT2C, RP4-633H17.2, AC005176.2, REV3L,
ZEB2, HERC1, AC004813.1, RPS6KA5, ANKRD36C, RP1-168P16.3, ODF2L, HSPD1, CYSLTR1, RNFT2, ZNF101, SH2D4B, RP11-10O17.1, TMEM182, ZNF445, SFT2D2, JMJD1C, CEP295NL, KMT2E, AC073065.3, TCF4, FRK, CRYBB2P1, ANKRD28, RBM39,
RP11-402K9.1, SSBP2, EXOSC6, SLC9A4, RPL3P6, NOS1, SPATA31G1, AC073410.1, EWSR1, PAX5, PPP1R26P1, AL023806.1, PLEKHM1P1, USP36, HLA-DQA1, RP11-43D4.2, ZNF8, TRA2B, FAM227A, NEDD4, MEGF11, MEIOC, PEAK1, PGS1, XRCC2,
AOX2P, AL590235.1, NPFFR1, ZNF708, SLC35E3, HSP90AA1, RP11-631M6.3, CEP68, ZNF382, GSG1, RP11-313J2.1, RILPL1, RP5-1000K24.2, GRAMD4P3, ARID2, PCDHA4, GPATCH2L, LRRTM2, PCSK7, ZNF440, HTN3, MARK3P3, RBFOX3, MGAT4C, CHST12,
TMEM213, C3orf62, TMEM236, GPBP1, RP11-823P9.3, RP11-586D19.1, ZNF43, CIMIP5, ACSM6, CFAP107, GOLGA6L22, AC027612.3, C4orf36, AP4S1, ZNF519, GUSBP3, RUBCN, SLC14A2, ST8SIA5, RASEF, EFCAB13, UNC80, RP11-188C12.2, ARHGAP26, GLIPR1L2,
RAG1, MARK2P8, NKTR, NUP98, SLC24A1, RPL21P135, LINC02210, MARK2P17, IZUMO1, SANBR, C20orf144, NFKBID, REXO1L1P, RPL7P7, RSRC2, NPM1P24, ZNF726, RP11-307A17.2, SAG, ZNF257, MCTP2, C2orf81, PNLIPRP1, DNTT, RP11-15G8.1,
TRIM13, RP11-274J7.3, KIAA1328, CYP4F8, KAT6A, RP1-224A6.8, AC091492.2, TYW5, FUS, CCSER1, INTU, MORN3, MAP4K2, ANKRD36, RP11-123C21.2, USP6, FSIP2, KMT2D, CTD-2396E7.7, CHST6, PCDHA9, ZNF26, CTC-479C5.12, NUTM2B, DENND4A,
FBXL2, ZNF714, RAP1B, ZNF793, GYG2P1, ACOT11, IZUMO2, ZNF492, LINC02898, KMT2A, ARHGEF7, RGMA, HIVEP2, SRRM2, TMEM212, LRBA, MOBP, ANKLE2, ADGRD2, PAN3, KLHL33, MRNIP, YBX1P4, OR7D2, POLR2J3,
METTL22, FGF13, WDR49, SYCP1, CCDC157, CACNG8, ORAI2, KCNK6, ASB3, SLC4A5, AC016712.1, STAB1, PPP1R16B, FAM193A, AC092881.1, RP5-1198O20.5, ANKMY1, RP11-308D16.2, GRK7, CFAP69, EFCAB5, ZNF207, CYB5R5, PARP15, RP11-16E23.4,
SLC24A4, RILPL2, CCDC122, INTS6L, MTRFR, PROX2, ORC6, NANOG, THUMPD1, RDH13, KCNV1, FTO, AC008072.1, CASP14, DNAAF6, CFAP54, SPINK9, ZNF99, CENPP, OR4F13P, PTGES3L, RAD51D, SZT2, CCDC144BP, RP11-403N16.5
